NKX2-5 (NK2 homeobox 5)
Homo sapiens, ChEA3 tissue library, muscle

Content: genes co-expressed with the factor in samples of this tissue

Co-expressed genes (300):
IRX4, IRX1, GJA3, TRPC3, GATA5, NKX2-6, C1QTNF4, DOK4, OBSL1, FAM201B, WFIKKN1, ZSCAN1, IRX2, RP11-578F21.10, SMAD6, ADGRB2, FBN2, RADIL, ANKRD63, SLC30A3, HOXB1, ARTN, EXTL3, SPSB4, DOC2GP,
KNDC1, KLHL14, PTH1R, VSTM2L, BMP2, TLE6, DIPK1B, GAL3ST3, FAM222A, KCNJ5, ISOC1, MMP15, RTN4RL1, GATA4, BRINP2, ATP1A1, CREM, WNT2, TAFA4, SORCS1, EPHA8, NPY5R, EPHB3, TBX10, VCAM1,
TM7SF2, BMP7, LRRN4, ERBB2, HCN4, ID4, MCRIP2P1, AKAP8L, PLPPR3, ZSCAN18, MAGEF1, NRTN, CRIP2, MIR1915HG, JPH3, SREBF2, CLCNKA, KIF26B, BAMBI, CASKIN1, PRDM16, PPP2R1A, CYFIP2, GGT3P, PPP1R26,
EZR, PCYT1B, LRFN1, CLCNKB, IRX3, RP11-1348G14.6, UNCX, SHROOM2, OGDHL, LIX1, CPS1, FBH1, MAPK4, PTH2, NAA40, KCNH2, CACNB2, PDK1, MACROH2A2, MYH6, IL25, PPP1R13B, PRKCZ, FAM131C, PFKP,
COL18A1, BEX4, MYCN, PNMA3, PDE6B, FGF18, FOXH1, GCK, PKP2, APBB1, REEP6, MYBPC3, RP11-561C5.4, CRACR2B, DPP3P2, IGSF3, GGT2P, ZNRF3, RHOT2, TMEM200C, PAQR6, ZNF219, SORCS3, EPOR, WDR86,
CACFD1, COQ8B, TBX20, CDH3, TMC6, RIMS3, SMIM10L2A, TMEM163, CENPVL3, SAMD10, SPHKAP, SIX5, EMILIN2, GATA6, CELSR1, TNNT2, AMT, COL22A1, DHRS13, ZMYM3, LSR, LBH, MAPKBP1, SNRPN, HAND2,
ISYNA1, CERS4, EFNB3, NINL, HACD1, IRX5, LMNTD2, TSEN54, SOX12, TRMU, HK1, RBPMS2, TMEM129, TRIM24, EGFEM1P, ZNF467, MGAT3, JUP, SLIT1, CAMSAP3, PIGQ, DNAJC6, BRAT1, MYL7, PLD3,
NISCH, LAPTM4B, MAN1C1, SEPTIN5, ADGRG7, SMIM10L2B, TGIF2, LAMB2, LLGL2, MYL4, WDR6, CBX4, SPINT2, MYZAP, PCDHA2, MSX2, DDR1, AC008132.14, EPB41L3, TSPAN15, LRRC4B, PCDHAC1, DSP, FXYD6, BIK,
KLHDC8B, IGKV2OR2-8, USP11, PYGB, SALL2, IGKV2OR2-7, IGKV2OR2-7D, CLDN6, QPRT, CCDC8, NOD1, FHOD3, BMP5, LYZL4, ZNF48, MAGED2, NLGN3, SC5D, CIB2, RASSF7, RHPN1, DMWD, PGAM1, PDXP, PCDHAC2,
TBX2, NAP1L3, RYR2, PCDHB15, AC010980.2, ELFN1, ZC4H2, KMT5C, NR2F6, SSPOP, NTN3, MKRN1, CHMP4C, SH3GL3, KDM4B, HEY2, B4GAT1, CENPVL1, RP11-141O19.1, ADGRL1, MACROH2A1, TMEM259, BCAM, ASTN1, IRF2BPL,
GOLGA2P7, GABBR1, PALM2AKAP2, TSPYL3, THA1P, PLEKHA7, NUDT4, DDI1, SMO, CGNL1, ST6GAL1, RP11-554D14.2, GP1BB, CYTH2, ARHGAP31, CRLS1, RASL11B, APOE, CMTM5, CFC1, SLC26A11, MEGF8, SEPTIN12, GAS2L1P1, RRP7BP,
EHD4, ADRA2B, AKIRIN1, DLG3, MEIS2, FGFR3, EHMT2, WNT11, ATP5F1B, CPSF1, USH1G, PRDX2, MTUS2, GBA2, PDGFD, RASSF5, SMIM1, CLDN19, NEBL, DACT1, AL034550.1, PCDHA8, ODAM, LMTK1, HDAC5
